resistance to chemicals: increased (polidocanol)
Saccharomyces cerevisiae S288C, Saccharomyces Genome Database phenotype annotations

Parent terms: is a resistance to chemicals: increased

Genes whose perturbation gives this phenotype (1):
- PDR1 (drug-responsive transcription factor PDR1): null, classical genetics PMID:17881724
